Organism: Danio rerio
Source: Alliance of Genome Resources disease annotations
Evidence codes: IEA electronic annotation

Associated genes (1):
- tecrl2b (trans-2,3-enoyl-CoA reductase-like 2b): implicated via orthology, IEA based on TECRL (Hsa)

Disease: catecholaminergic polymorphic ventricular tachycardia 3
A catecholaminergic polymorphic ventricular tachycardia that is characterized by early onset mortality and has material basis in variation in the chromosomal region 7p22-p14.
Identifier: DOID:0060677
Synonyms: CPVT3; CVPT3; TECRL-RELATED CONDITION; TECRL-RELATED DISORDERS
Parent terms: is a catecholaminergic polymorphic ventricular tachycardia
